Organism: Homo sapiens
Source: Enrichr library DepMap CRISPR GeneDependency CellLines 2023
Set type: genes whose CRISPR knockout reduces the fitness of a cancer cell line
Resource: https://depmap.org/

Genes (196):
AHCYL1, AIFM1, AK2, ALG10B, APEX2, AQP7, ARMC5, ARPC5, ATP5MC2, ATXN10, BAP1, BRAT1, C19orf25, C3orf38, CA5A, CACNB3, CCDC43, CCNB1IP1, CCS, CD2BP2, CDC25B, CDK6, CHMP1A, CIAO2A, CIT,
CNIH4, CNN2, COP1, COXFA4, CSDE1, CTAGE9, CWC25, DERL1, DET1, DMRTB1, DNAJC21, EAF1, EEFSEC, EFR3A, ELAVL1, ESCO2, EXOC8, FAM171A2, FBLIM1, FERMT2, FH, FRG2C, G6PD, GET1, GET4,
GJA3, GOLGA8N, GOLGA8R, GOLT1B, GPAT2, GPI, GSDMA, H2BC3, HAPLN2, HAPSTR1, HCFC1R1, HEXIM1, HMGN1, HNF1B, HSF1, ICE2, IER3IP1, IGLON5, INS, INTS10, INTS14, INTS15, ITGAV, ITGB3, ITGB5,
JAZF1, KAT2A, KATNB1, KIF2C, KLF16, LCE1B, LCMT1, LGALS9B, LST1, MAP1LC3B, MAPKAP1, MED7, MT2A, MYO1H, MZT2A, NCKAP1, NCOA4, NDE1, NDUFA13, NFE2L3, NFRKB, NSMCE2, OR2L5, OR4C46, OST4,
PARD6B, PAX8, PDCL3, PEF1, PIK3CA, PKN2, PLEKHM1, PNISR, POC1A, POLR2M, PRDM10, PRKCI, PRPF39, PRRC2A, PSTK, PTBP1, PTK2, PTPN1, PXN, RAB1A, RAB6A, RANBP1, RAPGEF1, RBM10, RBM18,
RHOA, RICTOR, RNASEH2A, RPP25L, RSAD1, SCG5, SCRN2, SCYL1, SDHAF2, SEC23IP, SEPHS2, SEPSECS, SGCA, SHLD1, SLC31A1, SLC39A9, SMARCC2, SMS, SNAP29, SPAG5, SPATA31A7, SRC, SSBP3, STAMBP, SURF4,
TBC1D28, TEKT4, THAP5, TIPARP, TLN1, TM9SF3, TMEM127, TOR2A, TRAPPC13, TRAPPC2L, TRNAU1AP, TSC22D2, TSEN34, TSPYL5, TUBB4B, UBA5, UBB, UBE2S, UBE2V1, UFC1, UFL1, UFM1, UGCG, UNC50, USE1,
VCF2, VCL, VEZF1, VPS45, VPS4A, VPS52, VPS54, VTI1B, WDR73, WWTR1, YIPF5, ZBTB7A, ZBTB9, ZC3H13, ZC3H3, ZFP36L1, ZNF281, ZNF468, ZNF593, ZNHIT1, ZSWIM8

Gene set: SK-RC-31
